# positive regulation of eukaryotic translation initiation factor 4F complex assembly (GO:1905537)

Organism: Homo sapiens
Source: miEAA, GO Annotations indirect mature

microRNAs (36):
hsa-miR-34a-5p, hsa-miR-3150b-3p, hsa-miR-4716-3p, hsa-miR-615-3p, hsa-miR-7106-5p, hsa-miR-16-5p, hsa-miR-6798-5p, hsa-miR-1260b, hsa-miR-1915-3p, hsa-miR-6870-5p, hsa-miR-744-5p, hsa-miR-6764-5p, hsa-miR-218-5p, hsa-miR-7845-5p, hsa-miR-455-3p, hsa-miR-1-3p, hsa-miR-4758-3p, hsa-miR-6873-5p, hsa-miR-7111-5p, hsa-miR-3189-5p, hsa-miR-4723-5p, hsa-miR-96-5p, hsa-miR-6794-5p, hsa-miR-6825-5p, hsa-miR-6875-5p,
hsa-miR-765, hsa-miR-320a-3p, hsa-miR-3126-5p, hsa-miR-5699-5p, hsa-miR-520c-3p, hsa-miR-7109-5p, hsa-miR-6770-3p, hsa-miR-5698, hsa-miR-6765-3p, hsa-miR-4784, hsa-miR-4467
